resistance to chemicals: increased (pneumocandin L-733560)
Candida albicans SC5314, Candida Genome Database phenotype annotations

Parent terms: is a resistance to chemicals: increased

Genes whose perturbation gives this phenotype (1):
- GSC1 (1,3-beta-glucan synthase): unspecified, heterozygous diploid, classical genetics, CAI4R1 is heterozygous for an unspecified mutant allele PMID:8757860
